Disease: Myositis
Species: Homo sapiens
Database: DisGeNET, curated associations
UMLS: C0027121
Class: Disease or Syndrome

Associated genes (5):
- IL1RN (interleukin 1 receptor antagonist): score 0.31; CTD; 1 papers
- IGHG1 (immunoglobulin heavy constant gamma 1 (G1m marker)): score 0.30; CTD; 1 papers
- IGHG2 (immunoglobulin heavy constant gamma 2 (G2m marker)): score 0.30; CTD; 1 papers
- IGKC (immunoglobulin kappa constant): score 0.30; CTD; 1 papers
- TARS1 (threonyl-tRNA synthetase 1): score 0.30; CTD; 1 papers
